# notochord morphogenesis

Organism: Homo sapiens
Source: Harmonizome dataset GO Biological Process Annotations 2015
Set type: biological process

The process in which the anatomical structures of the notochord are generated and organized. The notochord is a mesoderm-derived structure located ventral of the developing nerve cord. In vertebrates, the notochord serves as a core around which other mesodermal cells form the vertebrae. In the most primitive chordates, which lack vertebrae, the notochord persists as a substitute for a vertebral column. (Gene Ontology, GO_0048570)

Genes (3):
KDM6A NCKAP1 NOG

Link: http://amigo.geneontology.org/amigo/term/GO:0048570
